Signature: Breast_Wang08_271genes_Alk5(T204D)
Species: Homo sapiens
Database: GeneSigDB
Description: A gene signature induced by activated TGF-beta type I receptor (Alk5 with the mutation T204D [Alk5(T204D)]) in HER2-overexpressing cells which correlated with poor clinical outcomes in patients with invasive breast cancer. Supplementary Table 1 Genes were filtered for expression changes greater than twofold in triplicate arrays with a t test P value of  0.01; 271 unique genes passed the criteria
Tissue: Breast
Study organism: Human
Platform: Custom Oligo Array
Source paper: PMID 18625725, TableS11

Genes (258):
AC130454.2, ACO1, ACTL7B, ACTL8, ACVR2B, ADCY2, ADGRD1, ADGRF4, ADGRF5, ADGRL3, AKAP8L, ALKAL2, ANAPC15, ARPC5, ATP5F1D, ATP6AP2, B4GALT6, BABAM2, BCL2L1, BEAN1, BORCS8-MEF2B, BTC, C12orf76, C19orf73, C1orf226,
C1orf50, C1QTNF5, CACNG5, CADPS, CALY, CASS4, CCDC78, CCNQ, CCT5, CD38, CD9, CDR1, CELSR1, CHD2, CHD5, CHD7, CHMP5, CHMP7, CLEC4F, CLSPN, CLSTN2, CLTCL1, CNGA4, COL1A2, COL2A1,
COL4A2, COL6A1, COPA, CORO6, CPEB4, CRACD, CRB3, CRIM1, CRYM, CST5, DAG1, DAPP1, DOLK, DRC3, DRD4, DSCC1, DTX3L, DYNC1LI1, EEF2KMT, EFHD2, ELAVL3, ELMO3, ENDOG, EPB41L1, ERG28,
FAAP100, FAM161A, FAM3A, FBXO34, FGA, FGF17, FHIP2A, FLT3LG, FNBP1, FRAS1, FSTL4, GABRA3, GINS2, GLB1L2, GLMP, GOLM1, GPR68, GRID1, GRIP1, GSDMA, GSTK1, H2AC8, HBEGF, HBG2, HCN4,
HELQ, HMMR, HNRNPK, HTR6, ICAM4, ID1, ID3, IGFBP3, IL17RD, INO80E, KCNG4, KCNH8, KCNK15, KDR, KIAA1328, KIF27, KIRREL2, KLC3, KLHL25, L1CAM, LIMCH1, LMCD1, LOXL4, LPAR3, LRP2,
MBOAT7, MFSD12, MISO1, MOCS3, MPP3, MRPL48, MYCBPAP, NOC2L, NOXA1, NPFF, NPY, NRXN3, NSMCE3, NSMCE4A, NTMT1, NTS, ODAD3, ODAM, OSBPL2, PACSIN1, PAG1, PAPPA2, PAX1, PBXIP1, PCBD2,
PDLIM5, PDZD4, PEX11A, PIGO, PKD1, PLCL1, PNCK, PODXL, POLD1, PPIF, PPOX, PPP1R1B, PPP2R5D, PRKAB2, PRND, PRRG4, PSEN1, PSMB4, PSMD9, PTGFR, R3HDM4, RAB11FIP3, RAB13, RAB3B, RANBP3L,
RAPGEF4, RAPSN, RELL2, RGS20, RHOJ, RNF139, RNF145, RPGRIP1, RSRP1, S100A1, S100A4, S100A9, SAR1A, SCG5, SCIN, SCNN1A, SCNN1D, SDF4, SDHAF4, SEMA4F, SEPTIN11, SERPINI1, SH3KBP1, SHC2, SIRPA,
SIVA1, SLC10A1, SLC25A43, SLC35B4, SLC4A11, SLC52A2, SLC68A1, SMAD6, SMARCAL1, SMTNL1, SOX9, SPA17, SPRY1, SPSB1, SSR3, SSTR5, SUPT6H, SVIL, SWSAP1, SYNE1, SYTL4, TAB1, TAMALIN, TARBP2, TBATA,
TBC1D22A, TFF2, TGFBR1, TGFBRAP1, TICAM1, TIRAP, TMEM127, TMEM14C, TNC, TNFRSF10B, TOM1L1, TPD52L2, TRAPPC13, TRAPPC5, TRIM63, TSPAN5, TTLL10, TUBB4A, TUSC1, UAP1, UBAC2, UBE2QL1, UPK1A, USP39, VCPKMT,
WNT2B, WNT3A, ZBED10P, ZBTB9, ZMYND12, ZNF296, ZNF346, ZNF880
